McKusick-Kaufman syndrome
Xenopus tropicalis, Alliance of Genome Resources disease annotations

A syndrome characterized by neonatal onset of genitourinary malformations, especially hydrometrocolpos, polydactyly, and, more rarely, heart or gastrointestinal malformations that has material basis in homozygous or compound heterozygous mutation in MKKS on 20p12.2.

Identifier: DOID:0111255
Synonyms: HMCS; hydrometrocolpos, postaxial polydactyly, and congenital heart malformation; hydrometrocolpos-postaxial polydactyly syndrome; hydrometrocolpos syndrome; MKKS
Parent terms: is a autosomal recessive disease; is a polydactyly; is a congenital heart disease; is a syndrome; is a uterine disease; is a Hydrocolpos; is a Multiple Abnormalities
Evidence codes: IEA electronic annotation

Associated genes (1):
- mkks (MKKS centrosomal shuttling protein): implicated via orthology, IEA based on MKKS (Hsa)
